ZEB1 (zinc finger E-box binding homeobox 1)
Homo sapiens, ChEA3 tissue library, heart

Content: genes co-expressed with the factor in samples of this tissue

Co-expressed genes (300):
ITPR2 DOCK4 SMARCA2 ZNF41 DDX60L PTPRB PTPRM PROX1 NR3C2 TRAK2 TTBK2 SOS2 CRBN MTUS1 RASSF9 DENND3 GVINP1 FGD4 MTMR10 ABCC9 BAZ2B PURA BMPR2 BRD10 RAB30
ZBTB20 PCGF5 FRY ZNF25 DPP8 CCSER2 PARP14 ITGA6 DDX60 NFIA MGAT4A PGR KCNJ2 TAOK3 RNF180 PALMD TACC1 CALCRL MINDY2 PARP9 EFCAB14 CYP4V2 EMCN TMOD2 ZDHHC21
POLK RFTN2 TASOR2 N4BP2L2 CLK4 PLD1 ADGRF5 CARD8 PRKAA2 ASH1L NFIB FILIP1 PITRM1 CEP112 FCHO2 PREX2 ZNF546 FBXL3 MAP2 ARHGEF12 DGKE ATRX MYCT1 TCF4 LYRM7
RORA VWA8 SECISBP2L HECW2 ABCA5 ZNF680 ZC3H12C UBR3 ZMYND11 HERC1 GASK1B GPR155 KPNA4 GSAP KATNAL1 RASAL2 ZMYM6 NHLRC2 SETD7 AC013461.1 ZNF585B TNFSF10 AKAP6 SAMD4A OMA1
GOLGA4 ITGA1 ST8SIA6 PDE1C SYNJ1 RNF115 ARID4A EXOC6B NXPE3 GIMAP4 QTMAN PPFIBP1 TRAPPC11 RBMS3 OPA1 PHLDB2 HYCC2 ZNF106 ESR1 KIF5B KIF16B YTHDC2 ZNF283 PAG1 MYCBP2
ZBTB25 ZNF780B MORC3 EBF2 TOR1AIP2 NDUFS1 CCDC91 INO80D SH3D19 ARL15 SLFN11 LNPEP LDB2 RAPGEF5 ATP8A1 NLRC3 NAPG ZYG11B SAMD8 AR IFIH1 FBXO3 TM4SF18 UBR2 CFLAR
NIBAN1 GTPBP10 PPARGC1B GIMAP8 UEVLD ENPP4 GLIPR1L2 PLCL1 MFSD6 CAV2 CLIC5 EEA1 ICA1L DOCK9 CNOT6L SFMBT2 USF3 APOOL GPHN FCHSD2 GIGYF2 APPL1 TMEM67 PHC3 EBF1
RNF19A LMOD3 SLK MTREX LPP CCDC186 RBL2 KALRN GIT2 MRAS TCAIM PIK3CA SETDB2 BICRAL CPEB3 ZHX1 CTD-2245F17.3 USP13 FBXW7 PTPDC1 ZEB2 VSTM4 ASXL2 CYLD ERG
CAPZA2 PDE8A ZNF248 AAK1 LRRFIP1 TMEM212 NEGR1 ATG14 TARS3 LONRF2 CH17-472G23.4 KAT2B PPP2R3A SGCB PDZD2 SGCD PKD1L1 DDHD2 DDX59 FEM1C ZNF676 SLAIN2 SORBS1 WHAMMP2 SLC25A16
EML1 OSBPL1A IFI44L RICTOR ITSN2 AKAP11 AFF1 DNAAF9 SVIL GIMAP6 VPS13D PCYT1A CD46 GABRE ATE1 KTN1 SLC4A4 PPARA CCDC68 KMT2E PDE3A ZFP91 OPHN1 ZNF181 CPED1
PIK3R1 PIK3CG USP25 KANK1 NOSTRIN ZFP3 STAM2 ARMC2 SLC16A7 MPV17L WWP1 CHIC1 SAMD12 RP11-47I22.4 CAVIN4 PLA2G4C TCP11L2 SIDT1 LIMCH1 NEK7 CAV1 MDFIC STARD13 ZNF562 DST
THSD4 DMD MPDZ PLEKHG1 VPS8 ZNF568 SAR1B ERO1B CYSLTR2 GBP4 CLMN LRRC57 PEAK1 ABCA10 HCFC2 ZNF438 AP5M1 PTPRE SYNPO2 PTGR3 CDH5 ZNF208 KIF1B AL354822.1 RALGAPA2
